# uridine kinase activity

Organism: Candidozyma auris
Source: Gene Ontology annotations
Aspect: molecular function
Evidence codes: IEA electronic annotation

Catalysis of the reaction: ATP + uridine = ADP + UMP.

Genes annotated directly (2):
- CJI97_005171: enables, IEA
- CJI97_002376: enables, IEA

Identifier: GO:0004849
Synonyms: uridine phosphokinase activity
Parent terms: is a nucleoside kinase activity
